Gene list: 12734205-TableS1
Species: Homo sapiens
Database: Harmonizome dataset GeneSigDB Published Gene Signatures
Study: PMID:12734205
Link: http://genesigdb.org/genesigdb/signaturedetail.jsp?signatureId=12734205-TableS1
Set type: PubMedID
Association: gene-PubMedID associations by PubMedID of publication reporting gene signature
Measurement: association by data aggregation

Genes (294):
STN1, ZNF573, UBE2E3, MMP16, FTO, LMOD1, MYO1C, DISP1, ADORA1, SPARCL1, HOXB5, CCDC80, LUC7L2, MME, APC, DIRAS3, C14orf119, HACD3, PMM2, EPHA3, SLC1A5, TM7SF2, SH3BP4, FLNA, TRRAP,
CRCP, FGD2, ANGPTL1, TTC39C, SSU72, H2BC12, PTGR3, CLU, SCD5, RPA3, STAMBPL1, PCSK6, COX17, TYMS, ETV1, ADI1, ABLIM3, NIBAN1, MGARP, CHERP, CNPY2, NUDT3, ILF2, SUDS3, AMOT,
YJU2, DERL1, TMEM150C, DERL2, TMEM80, RARRES1, B4GALT5, MYO10, MMD, ADAM23, TRMT10B, CHCHD1, ADGRL2, GRM6, CBR1, EPHX1, GMNN, HPSE, POLR2D, DPH1, CKS2, APOBEC3G, EIF2B1, MRPS21, GMPR,
SEC14L1, DSP, INHBA, MSI2, ACTA2, ANKRD9, PLCG2, NPR3, KAT14, LLGL1, SIMC1, PCNX1, PLA2G7, ARL6IP1, SMIM8, PABIR2, ADORA2B, MAEA, PDGFD, PAICS, CD320, TRAF3IP3, TSHZ1, TMEFF1, WASL,
CEACAM4, SLC9A2, PLA2G12A, ELP3, NUDCD2, CSGALNACT1, ECI2, ACTN1, EIF2S3, MRFAP1L1, DNAAF4, TAPBPL, MYLK, PPP4C, MYC, COL4A3, SSTR1, ALDH1B1, GREM1, PDE6D, SH3BP5, NDUFAF4, FMO2, JOSD1, GLI3,
IL1R1, SAP18, PLSCR1, CYB5A, ITGA10, TRPV4, CHST4, ACTC1, FAM20A, AQP3, RRM2, GABBR2, RAB5C, OCIAD1, PHRF1, SCG5, NEFH, KTI12, DAPK1, TPM2, CSTA, IFT43, VAV1, S1PR3, USP13,
DNAJC7, BAMBI, MTF1, H3-3B, RDH11, ZNF320, NCOR2, MBD6, ID3, RBX1, GPR27, HOXA6, BEX1, LIMS4, UBE2S, ANXA3, SAT1, SNAPIN, SERPING1, NAXD, PAM, SLC6A14, HIP1, FIP1L1, IL23A,
CNN1, DDX6, CSRP1, MGLL, ADAMTSL4, SIPA1L2, RFX5, OSR1, CCDC69, MYL4, SBSPON, FUT2, TUSC2, PGD, C1QTNF3, TSPAN8, SALL2, CCNB1, SAMM50, RRS1, SNRNP35, CTH, PAX4, SLC7A11, NUDT19,
LTBP3, FA2H, TRIB3, SORBS3, CDH13, GATA6, FGF13, HTR2C, CDH11, MASP2, NTHL1, MRPL40, COL15A1, RIPOR2, PROX1, TWIST1, PSTPIP2, FGF12, GPX3, POC1B, ABCD4, STAT2, MEST, HMG20A, ALDH3A2,
CFI, TCEAL7, TSPAN6, MOAP1, KIF3A, MDK, NOVA1, ERH, COX18, MRPL32, PRC1, CUX1, PKD1, CHAMP1, SECTM1, HTR2B, JPT1, DCBLD2, ZUP1, CDHR2, HNRNPC, HSD17B6, RTF1, RAI2, HDAC1,
CHST11, GSTA4, NTRK2, AKR1C3, LAPTM4B, ACTG2, ZNF436, GRAMD2B, RFC5, ABAT, LRRC19, AURKA, SCRG1, WNT5A, USP6NL, DSPP, YPEL1, RAPGEF4, MRPL16, GTF2I, FUNDC2, TM4SF1, VCAM1, TM6SF1, NPM3,
MAFIP, ANP32A, NASP, QDPR, AS3MT, PCGF3, ALDH1A3, LXN, PRKCQ, ATP11A, NDUFV3, SUMO2, CHAC1, SAMHD1, TTF2, NIPSNAP3B, MATN2, ALKAL2, ASNS
